MP_THICK_MITRAL_VALVE
Mus musculus, MSigDB 2026.2.Mm, Mammalian Phenotype Ontology

an increase in the ratio of the mitral valve wall thickness to the atrioventricular septum thickness

Exact source: MP:0010620

Members (15):
Tgfb2, Hbegf, Tnf, Ntf3, Cybb, Foxm1, Arsb, Dchs1, Flna, Efna1, Cxcr4, Dock1, Efnb2, Hey2, Galnt1
